Gene set: ligamentum
Species: Homo sapiens
Database: Harmonizome dataset GeneRIF Biological Term Annotations
Set type: biological term
Association: gene-biological term associations from literature-supported statements describing functions of genes
Measurement: association by literature curation

Genes (18):
BMP2, CCN2, COL6A1, CTNNB1, CX3CL1, CX3CR1, ELN, HIF1A, MIR155, MMP1, MMP3, MMP9, PDGFB, RUNX2, SOX9, SPP1, TGFB1, VEGFA
